# ZNF280A (zinc finger protein 280A)

Organism: Homo sapiens
Source: ChEA3 tissue library, liver
Content: genes co-expressed with the factor in samples of this tissue

Co-expressed genes (300):
MRPS23, ISL2, DLX6, RP11-435I10.5, RNASEH1, CTD-2033A16.2, ZNF280B, RP11-358L22.2, RP5-994D16.11, TOX4, CYCSP35, RPL3, RP11-451O18.1, UBTFL9, CELF5, RP11-820K3.2, HMGN1P14, ZNF66, RP11-93O17.2, RP11-43P5.1, RP5-1106H14.1, RP11-344N17.6, CYP2T3P, RP11-346J10.3, TRIML2,
DDX43P1, ZNF284, ERHP1, RP11-185O21.1, SYT14, PTCHD3P3, RBMXL3, SERAC1, RPL9P16, HTATSF1P1, SUMO2P6, ADRB1, KIAA1210, RP5-1121H13.1, RP11-308D16.1, FAM110D, ARHGAP44, RP11-146N23.1, RP11-584P21.4, FAF2P1, RPGRIP1, RP5-862P8.3, LLNLF-187D8.1, MTCYBP15, RP11-540D14.8,
PCNX2, NEK8, RP11-708H21.1, MAPK6P4, OR7E148P, PPIL6, AC003002.6, AC009506.2, CSF2RA, CFAP157, CACNA1A, ATP5PBP7, PCDHB1, AC104297.1, DCLRE1C, CTD-2062F14.2, CDKL1, KRTAP5-4, KXD1, RPS2P45, RP11-54I5.1, RNASEH2B, EYA1, RP11-350G24.2, DBX1,
CNKSR2, DNAJB5P1, RP5-928E24.4, LRRC37A, CD3G, RP3-468K18.7, WRAP53, PIGX, RP11-612J15.3, TRIM72, TIMM50, MAGED4, RP11-451G4.2, METTL9, AC069368.3, GBP1P1, VDAC1P6, CPEB1, MYOG, RP3-425C14.7, GCM1, RAD52, RPL7AP64, TIAL1, KLHL30,
RP11-503N18.5, KB-1247B1.1, USF1, AFG3L2P1, MYO3B, MTHFD2P1, ALG14, RP11-112L18.1, C19orf44, ZNF70, RPS3AP46, EIF1AXP2, NOP56, RPL23A, BCDIN3D, GIP, GPR85, RBBP8NL, ANKRD20A18P, RPS6P7, NOP58, PPM1N, EFR3B, DCUN1D3, ZNF268,
ATP4A, PHB2, TRO, GALR2, ANKRD13D, RP11-537I16.2, SNHG33, ZNF688, MSX1, RP4-713B5.2, KCNK16, TMEM221, PITX1, RAD51C, CTD-2554C21.1, HAUS5, RP3-468K18.5, PUS1, OTUD3, LMO3, RP11-241F15.9, PARD6B, EIF4A1, GDPGP1, FGF18,
CDC42SE1, SLU7, THEM7P, RP11-552E4.3, GPATCH2, RP11-28P17.3, SLC26A4, OR2A13P, BLTP3A, ZSCAN23, RP11-154D6.2, RP11-480G7.2, RSRC1, SFI1, SENP2, APOOP1, CCT7, WNT3, TEAD4, SLC60A2P1, UBE2V1P2, SCRG1, GABBR2, DPP6, FAM110B,
EMX2, SLC25A48, TMEM59L, GS1-304P7.2, ZNF320, ELAVL3, HSP90AB1, RPS8, PRDM12, AC007325.3, AC023491.1, CEP83, RBM14-RBM4, TRIM41, FGF8, PCDHA8, FAR2P1, KPNB1, KRT37, FAM76A, PRPF6, CNR2, ANP32A, KRTAP3-1, FBXL17,
H3C9P, AC080125.1, RACK1, RP11-161H23.8, SRP68, GRIA4, TWNK, RPL34P18, EPOP, EEF1GP7, CRLF1, RANBP1, LNP1, HOXD12, CTD-2049O17.1, LCE2C, RP11-477G18.1, COL9A3, SMARCC2, RP11-701H24.9, C1QTNF8, CBLIF, SRY, SUZ12P1, DKC1,
PRMT5, KHDC1, DLX3, CCT4, VGF, RP11-113I24.1, RABL6, RP11-241F15.7, CMTM4, CYCSP6, SPINDOC, ZNF333, HNRNPKP4, AC004386.4, NPM3, RP11-146E13.5, ARFGAP1, MAB21L1, EFTUD2, OR52W1, NUCLEOLIN, MIMS1, SCUBE1, RPL6P21, XRCC6,
MED15P9, KLHL1, NOP2, COX11P1, MRGPRX4, RPL18A, BPIFB6, NALF2, GRM3, AP000351.13, IL5RA, CLIC4P2, IGFL2, NPM1P46, CBX2, KCNA4, TOMM34, MAPRE1, OR7E55P, DUSP15, KB-1125A3.14, NXPE1, MARCKSL1P1, PYCR1, PDGFRL,
SHOX, CHST5, GTF3C2, ZNF100, LHX5, AC083899.1, AC091493.1, CABYR, RPL27, GPHA2, TNFRSF13C, SBNO1, RSL1D1, PRMT1, METTL16, TPD52L2, EDA, DHRS2, SMYD5, RPL13, AC018463.5, RPL32, ABCF1, DNAJB12, MNX1
